Gene set: TG(16:1(9Z)/20:4(5Z,8Z,11Z,14Z)/18:4(6Z,9Z,12Z,15Z))
Species: Homo sapiens
Database: Harmonizome dataset HMDB Metabolites of Enzymes
Link: http://www.hmdb.ca/metabolites/HMDB48847
Set type: metabolite
Association: protein-metabolite associations by manual literature curation
Measurement: association by literature curation

Genes (34):
APOA1, APOA4, APOA5, APOB, APOC3, APOE, CD36, CEL, CES1, CETP, CPT1A, CPT1B, CPT2, DGAT1, DGAT2, LIPA, LIPC, LIPE, LIPF, LIPG, LPL, MGLL, MOGAT1, MOGAT2, MOGAT3,
MTTP, P4HB, PLB1, PNLIP, PNLIPRP1, PNLIPRP2, PNPLA3, PNPLA4, SLC27A1
